asphyxiating thoracic dystrophy 3
Xenopus laevis, Alliance of Genome Resources disease annotations

An asphyxiating thoracic dystrophy that has material basis in homozygous or compound heterozygous mutation in the DYNC2H1 gene on chromosome 11q22.

Identifier: DOID:0110087
Synonyms: ATD3; polydactyly with neonatal chondrodystrophy, type 1; polydactyly with neonatal chondrodystrophy, type 3; polydactyly with neonatal chondrodystrophy, type I; polydactyly with neonatal chondrodystrophy, type III; Saldino-Noonan syndrome
Parent terms: is a asphyxiating thoracic dystrophy; is a autosomal recessive disease
Evidence codes: IEA electronic annotation

Associated genes (1):
- dync2h1.L (dynein, cytoplasmic 2, heavy chain 1 L homeolog): implicated via orthology, IEA based on DYNC2H1 (Hsa)
